Organism: Caenorhabditis elegans
Source: Gene Ontology annotations
Aspect: molecular function
Evidence codes: IBA biological aspect of ancestor; IEA electronic annotation; IMP mutant phenotype

Genes annotated directly (2):
- mec-17: enables, IMP PMID:20829795; IEA; IBA
- atat-2: enables, IMP PMID:20829795; IEA; IBA

GO term: tubulin N-acetyltransferase activity
Catalysis of the reaction: acetyl-CoA + (alpha-tubulin) L-lysine = CoA + (alpha-tubulin) N6-acetyl-L-lysine. In most organisms it acetylates L-lysine at position 40 of alpha- tubulin.
Identifier: GO:0019799
Parent terms: is a protein-lysine-acetyltransferase activity
